Childhood Cerebral Astrocytoma
Homo sapiens, DisGeNET, all sources

UMLS: C0338070
Class: Neoplastic Process

Score 0.3 or more (25):
ACVR1 AR BRAF ESR1 ESR2 FGFR1 HGF HIF1A KRAS MET MMP3 MMP9 NF1 NOTCH1 NOTCH2 NTRK2 PTPN11 NCOA3 LATS1 NDRG1 DLL3 HEY1 HEY2 LATS2 KIAA1549

Score 0.1 to 0.3 (1):
- TP53 (tumor protein p53)

Score below 0.1, mostly text-mined (2):
TIMM8A, MLRL
